GO term: ligase activity
Species: Rattus norvegicus
Database: Gene Ontology annotations
Description: Catalysis of the joining of two molecules, or two groups within a single molecule, using the energy from the hydrolysis of ATP, a similar triphosphate, or a pH gradient.
Identifier: GO:0016874
Synonyms: synthetase activity
Parent terms: is a catalytic activity
Child terms with annotated genes: ligase activity, forming carbon-oxygen bonds (45); ligase activity, forming carbon-sulfur bonds (42); ligase activity, forming carbon-nitrogen bonds (49); ligase activity, forming carbon-carbon bonds (7); ligase activity, forming phosphoric ester bonds (9); proton-transporting ATP synthase activity, rotational mechanism (16)
Aspect: molecular function
Evidence codes: IEA electronic annotation; ISO sequence orthology

Genes annotated directly (3):
- Itch (itchy E3 ubiquitin protein ligase): enables, IEA; ISO
- Lig4 (DNA ligase 4): enables, ISO
- Mdm2 (MDM2 proto-oncogene): enables, IEA; ISO

Genes annotated directly: enables, IEA (42):
- Acaca (acetyl-CoA carboxylase alpha)
- Acacb (acetyl-CoA carboxylase beta)
- Birc6 (baculoviral IAP repeat-containing 6)
- Cdc34 (cell division cycle 34, ubiquitin conjugating enzyme)
- Chmp2a (charged multivesicular body protein 2A)
- Dars2 (aspartyl-tRNA synthetase 2 (mitochondrial))
- Gatb (glutamyl-tRNA amidotransferase subunit B)
- Gss (glutathione synthetase)
- LOC100910895 (ubiquitin-conjugating enzyme E2 N-like)
- LOC120099227 (ubiquitin-conjugating enzyme E2 D4-like)
- Mccc2 (methylcrotonyl-CoA carboxylase subunit 2)
- Pccb (propionyl-CoA carboxylase subunit beta)
- Ttll11 (tubulin tyrosine ligase like 11)
- Ttll12 (tubulin tyrosine ligase like 12)
- Ttll13 (tubulin tyrosine ligase like 13)
- Ttll2 (tubulin tyrosine ligase like 2)
- Ttll3 (tubulin tyrosine ligase like 3)
- Ttll4 (tubulin tyrosine ligase like 4)
- Ttll5 (tubulin tyrosine ligase like 5)
- Ttll6 (tubulin tyrosine ligase like 6)
- Ttll7 (tubulin tyrosine ligase like 7)
- Ttll8 (tubulin tyrosine ligase like 8)
- Ube2a (ubiquitin-conjugating enzyme E2A)
- Ube2c (ubiquitin-conjugating enzyme E2C)
- Ube2d4l1 (ubiquitin-conjugating enzyme E2D 4 like 1)
- Ube2e1 (ubiquitin-conjugating enzyme E2E 1)
- Ube2e2 (ubiquitin-conjugating enzyme E2E 2)
- Ube2e3 (ubiquitin-conjugating enzyme E2E 3)
- Ube2g1l1 (ubiquitin-conjugating enzyme E2G 1 like 1)
- Ube2g2 (ubiquitin-conjugating enzyme E2G 2)
- Ube2h (ubiquitin-conjugating enzyme E2H)
- Ube2j1 (ubiquitin-conjugating enzyme E2, J1)
- Ube2j2 (ubiquitin-conjugating enzyme E2, J2)
- Ube2k (ubiquitin-conjugating enzyme E2K)
- Ube2l3 (ubiquitin-conjugating enzyme E2L 3)
- Ube2m (ubiquitin-conjugating enzyme E2M)
- Ube2o (ubiquitin-conjugating enzyme E2O)
- Ube2q1 (ubiquitin conjugating enzyme E2 Q1)
- Ube2q2 (ubiquitin conjugating enzyme E2 Q2)
- Ube2q2l (ubiquitin-conjugating enzyme E2Q family member 2-like)
- Ube2r2 (ubiquitin-conjugating enzyme E2R 2)
- Ube2t (ubiquitin-conjugating enzyme E2T)

Shown not to apply (1):
- Xrcc4 (X-ray repair cross complementing 4): enables, ISO

Further genes annotated to more specific terms (147):
Eprs1 Acsm2 Nars2 Sars2 Lars1 Mars1 Dars1 Acsbg1 Nae1 Rars1 Qars1 Gclc Adss2 Uba3 Slc27a1 Zmat2 Acss1 Rlig1 Mthfs Cars1 Rimklb Pcca Hars1 Aarsd1 Naprt
Carns1 Mccc1 Sae1 Aars1 Vars1 Mthfd1-ps1 Lrrc47 Slc27a5 Ears2l1 Acsl4 Acsl1 Lars2 Mocs3 Pfas LOC134484397 Mars2 Sucla2 Ttll10 Mthfd1 Suclg2 Acsbg2 Wars2 Adss1 Dalrd3 Gga2
Tars3 Yars1 Farsa Suclg1 Ctps2 Acsf3 Taf3 Uba1y Gmps Ghdc Slc27a3 Vars2 mt-Atp8 Atp5f1a Atp5mg Iars2 Rimkla Rtca Zbtb8os Slc27a4 Rars2 Lig1 Atp5me Dph6 Atp5f1e
Slc27a6 Aars2 Lig3 Wars1 Acsl5 Uba1 Hars2 Ttll1 Glul Acsl6 Atp5f1d Gart Ttll9 Slc27a2 Fars2 Acsbg3 Atp5f1b Syce2 Cps1 ENSRNOG00000064147 Cad mt-Atp6 Atp5mf Atp5f1c Atp5pf
Pc Tpgs1 Acsm1 Rimklbl1 Acsf2 Kars1 Mthfd1l Hlcs Ppcs Atp5pb Acsl3 Uba5 Uba6 Tars1 Acss3 Ass1 Nadsyn1 Pars2 Gars1 Fpgs Sars1 Uba2 Nars1 Acsm3 Cars2
Atg7 Farsb Atp5pd Acsm5 Iars1 Rtcb Acss2 Ctps1 Tars2 Gclm Dip2a Asns Uba7 Paics Yars2 Ttl LOC100361879 Ube1y1 Acsm4 Qrsl1 Aacs Atp5po
